Organism: Mus musculus
Source: Mouse Genome Informatics, Mammalian Phenotype annotations of single-gene genotypes

Genes whose perturbation gives this phenotype (2):
- Fmn1 (formin 1): Fmn1<ld-TgHD>/Fmn1<ld-TgHD> PMID:2997621
- Grem1 (gremlin 1, DAN family BMP antagonist): Grem1<ld>/Grem1<ld>

Phenotype: fused radius and ulna
anomaly of the radius and ulna resulting in some portion of or all the two bones being merged together
Identifier: MP:0011530
Synonyms: fusion of radius and ulna; radius and ulna fusion
Parent terms: is a abnormal radius morphology; is a abnormal ulna morphology
